Signature: Breast_Kote-Jarai04_79genes
Species: Homo sapiens
Database: GeneSigDB
Description: Table 2 List of the 79 significant genes that distinguish between BRCA1 mutation carriers and controls found by both SAM (significance analysis of microarrays) and supervised vector machine learning
Tissue: Breast
Study organism: Human
Platform: Custom cDNA Array
Source paper: PMID 14871973, Table21

Genes (59):
ACP1, ADNP, ASPA, ATP5MC1, ATP5MC3, ATP5ME, ATP5PB, ATP5PF, ATR, BABAM2, CAMK1, CDK7, CDKN1B, CETN3, CKS2, COPS3, COPS5, CSNK2B, DDX18, EDN2, EIF4E, EIF4G3, EPB41L2, EREG, FDPS,
GGA3, GNG10, GTF2A2, HDAC1, HINT1, HMGN3, HOOK2, LBR, LGALS8, LYPLA1, MAD2L1, MAPK14, MRPL19, MRPL3, MRPS27, NDUFB5, NUTF2, PCMT1, PPIH, PRKDC, RAD23B, RAD51, RBX1, RPA1, SERPINB1,
SLITRK2, SNRPD1, SNRPD2, SOD1, ST13, TOP2A, TSN, XPO1, YES1
